# abnormal skin sebaceous gland morphology

Organism: Mus musculus (genes given as human orthologs)
Source: Harmonizome dataset MPO Gene-Phenotype Associations
Set type: phenotype
Association: gene-phenotype associations from phenotyping studies of knockout mice
Measurement: association by various assays depending on phenotype

any structural anomaly of the holocrine glands of the dermis that secrete sebum into the hair follicles (Mammalian Phenotype Ontology, MP_0009535)

Genes (14):
- SOAT1 (sterol O-acyltransferase 1)
- TRAF6 (TNF receptor associated factor 6)
- BRAF (B-Raf proto-oncogene, serine/threonine kinase)
- FIGN (fidgetin, microtubule severing factor)
- EDARADD (EDAR associated via death domain)
- EDA (ectodysplasin A)
- SCD (stearoyl-CoA desaturase)
- HR (HR lysine demethylase and nuclear receptor corepressor)
- TWIST2 (twist family bHLH transcription factor 2)
- CTNNB1 (catenin beta 1)
- PPP1R13L (protein phosphatase 1 regulatory subunit 13 like)
- ADAM17 (ADAM metallopeptidase domain 17)
- TGFA (transforming growth factor alpha)
- EDAR (ectodysplasin A receptor)

Link: http://www.informatics.jax.org/searches/Phat.cgi?id=MP:0009535
